Organism: Homo sapiens
Source: miEAA, NPInter precursor

microRNAs (1):
- hsa-mir-320a

microRNA set: NONHSAG013533
